LIN28B (lin-28 RNA binding posttranscriptional regulator B)
Homo sapiens, ChEA3 tissue library, urinary

Content: genes co-expressed with the factor in samples of this tissue

Co-expressed genes (300):
BEND4 TMEM74 CCDC117 SCML2 RIMS4 SLC35B4 EXO1 NUP205 SLC35F1 NKRF TMEM170B BLM MSH6 NDC1 ARHGAP19 GPR63 RP6-24A23.6 PPP1CC WDCP DCLRE1A USP1 POLR1B RPRD1A DEPDC1 CCDC28A-AS1
DCP2 CDC7 TXLNG PPM1E IGF2BP1 SLAIN1 CCKBR GTF3C4 TAF5 TAF4B PPAT ORC1 MSH2 CHML MAD2L1 SUV39H2 NOL11 PRIM1 PHF6 KBTBD8 MCM6 NUP133 MCM3 HASPIN PAICS
CCSAP RNF138 CDC25A WDHD1 CAMKV NPTX1 CENPH PARP1 TSR1 ELOVL4 RPF2 NKX1-2 RBBP7 TTK DESI2 SERBP1 SUPT16H CDC6 VRK1 KLHL23 GRPEL2 TFAM ERCC6L TRIM9 SMIM13
PCGF6 FBXO28 GLO1 MASTL LINC02693 SLC16A1 STK26 DHFR USP28 DDX20 CRKL SMG8 CDC23 RAB39A BUB1 DTL CCNJ BUB1B ADD2 DDIAS POLA1 BCOR PM20D2 KPNB1 RFC5
RAD51AP1 UNG NCR3LG1 LSM11 ZBTB33 MCM10 KIF5A TRIM36 RLIM CCT4 LARS1 RMND5A DIS3 ZBTB39 RABEP1 JPH3 DSCC1 LIN9 RP11-554D14.2 SFXN1 XRCC6 C1QBP AGK HBS1L TIPIN
SNCB HNRNPC NPM1 NCAPG MZT1 USP39 ZNF473 B4GALT6 UBA2 CYP26A1 RNF8 MTHFD1 BORA DNA2 CTPS1 EFTUD2 JADE3 XPO5 FAXC CCT7 FIGNL1 NCAPD3 COIL PPIL1 RAN
RFC3 CCNA2 GEMIN4 TARS1 NCAPH CCNT1 SMC1A SLC6A15 CDC25C KIF11 LRRC40 FBXO5 TCF24 LRCH2 ASNSD1 WDR3 SLC27A6 PAX3 POLR2B ABCE1 KIF4A ZMYM1 EIF1AX NCAPG2 MCMBP
DLGAP5 SLC30A10 SPRTN POU4F1 ZNF887P MCM4 TRIM37 FANCI CKAP2 SOCS4 LBR KRTAP19-1 MCM2 PLS3 CDK1 PLK4 DPYSL5 CTC-455F18.3 XRCC6P1 SNRNP48 TAF5L BARHL2 ZNF689 NUP50 SAAL1
TIMELESS ZDHHC22 RNGTT RRM1 RADX CENPV GEMIN5 LARS2 ZNF398 RP11-423H2.1 NAA15 GINS1 CDCA7 ARL5B SP9 CSE1L TCP1 CHEK1 MTHFD2 CCDC138 RAD1 SCML1 NOP56 MPP2 RBM12
NELL2 SKP2 ZNF317 SNRNP40 NUDT10 FAM169A TIMM8A CEP85 NUP160 AGTPBP1 BIRC5 PRMT5 SLF1 ZDBF2 GNAL RHBDL3 IREB2 SF3A3 PRPSAP2 HAUS6 PFAS KPNA2 RFX6 VPS33A UTP18
SMAD5 HEY2 TMPO PDCD2 ZWILCH ABCB10 FEM1B RCC2 IARS1 MIS12 ELAVL2 ZNF678 TARS2 PDK3 MIEF1 TWNK TGDS CDCA2 HSF2 INTS7 TOMM20 SAE1 INTS13 BLMH IRS4
TICRR NUDT11 EIF2S3 RPL4 DDX21 KDM1A RPA2 SASS6 GMNN DIRAS1 DHX33 NUCKS1 MTREX ACLY AUNIP PIGW NOC3L SSRP1 DHX9 RCC1 UBR7 DARS2 KBTBD6 CDCA7L ANAPC1
